lipid storage
Macaca mulatta, Gene Ontology annotations

The accumulation and maintenance in cells or tissues of lipids, compounds soluble in organic solvents but insoluble or sparingly soluble in aqueous solvents. Lipid reserves can be accumulated during early developmental stages for mobilization and utilization at later stages of development.

Identifier: GO:0019915
Synonyms: lipid retention; retention of lipids; sequestration of lipids; storage of lipids
Parent terms: is a nutrient storage
Child terms with annotated genes: lipid transport involved in lipid storage (2); cholesterol storage (2); lipid droplet formation (14)
Aspect: biological process
Evidence codes: IBA biological aspect of ancestor; IEA electronic annotation

Genes annotated directly (4):
- LOC712661 (perilipin-2): involved in, IEA; IBA
- BSCL2 (BSCL2 lipid droplet biogenesis associated, seipin): involved in, IEA; IBA
- PLIN3 (perilipin 3): involved in, IEA; IBA
- APOC4 (apolipoprotein C4): involved in, IBA

Genes annotated directly: involved in, IEA (11):
- ANGPTL3 (angiopoietin like 3)
- CRY1 (cryptochrome circadian regulator 1)
- CRY2 (cryptochrome circadian regulator 2)
- DGAT1 (diacylglycerol O-acyltransferase 1)
- DGAT2 (diacylglycerol O-acyltransferase 2)
- FFAR2 (free fatty acid receptor 2)
- FITM1 (fat storage inducing transmembrane protein 1)
- FITM2 (fat storage inducing transmembrane protein 2)
- LDAH (lipid droplet associated hydrolase)
- LRAT (lecithin retinol acyltransferase)
- NRIP1 (nuclear receptor interacting protein 1)

Genes annotated directly: involved in, IBA; IEA (5):
CIDEB, CD36, CIDEC, PLIN5, CIDEA

Further genes annotated to more specific terms (14):
APOE, AUP1, CDS1, CDS2, DAB2IP, LDAF1, LOC718510, MOSPD2, RAB40C, SMIM22, SOAT1, SQLE, STARD4, ZFYVE1
